Organism: Canis lupus familiaris
Source: miRDB v6.0
Method: targets predicted by MirTarget, scored from 50 to 100; a score above 80 is most likely real

Predicted targets, score 80 to 90 (34):
- ACADSB (acyl-CoA dehydrogenase short/branched chain)
- ADNP (activity dependent neuroprotector homeobox)
- ARFGEF2 (ADP ribosylation factor guanine nucleotide exchange factor 2)
- ARHGEF12 (Rho guanine nucleotide exchange factor 12)
- C11H5orf24 (chromosome 11 C5orf24 homolog)
- CADM3 (cell adhesion molecule 3)
- CKAP2 (cytoskeleton associated protein 2)
- COL6A6 (collagen type VI alpha 6 chain)
- CREB3L2 (cAMP responsive element binding protein 3 like 2)
- ETV5 (ETS variant transcription factor 5)
- EXOSC6 (exosome component 6)
- FAM177A1 (family with sequence similarity 177 member A1)
- GPR52 (G protein-coupled receptor 52)
- MAN1A2 (mannosidase alpha class 1A member 2)
- MGAT2 (alpha-1,6-mannosyl-glycoprotein 2-beta-N-acetylglucosaminyltransferase)
- NCOA1 (nuclear receptor coactivator 1)
- NEK6 (NIMA related kinase 6)
- OVOL1 (ovo like transcriptional repressor 1)
- PIGK (phosphatidylinositol glycan anchor biosynthesis class K)
- PIK3CA (phosphatidylinositol-4,5-bisphosphate 3-kinase catalytic subunit alpha)
- PTGS1 (prostaglandin-endoperoxide synthase 1)
- SLC2A1 (solute carrier family 2 member 1)
- SLC41A2 (solute carrier family 41 member 2)
- TASOR (transcription activation suppressor)
- TBL2 (transducin beta like 2)
- THEMIS2 (thymocyte selection associated family member 2)
- TMEM263 (transmembrane protein 263)
- TOPORS (TOP1 binding arginine/serine rich protein, E3 ubiquitin ligase)
- TRIM44 (tripartite motif containing 44)
- TSEN15 (tRNA splicing endonuclease subunit 15)
- TSTD2 (thiosulfate sulfurtransferase like domain containing 2)
- VPS4B (vacuolar protein sorting 4 homolog B)
- VTI1A (vesicle transport through interaction with t-SNAREs 1A)
- WDCP (WD repeat and coiled coil containing)

Predicted targets, score 90 to 100 (9):
AGPAT1, CMC1, DDX46, FBP1, PAH, RIOK3, SLC5A8, TPM1, TUB

Transcript models since retired from RefSeq, score 80 or more (50):
XM_014122706, XM_005618251, XM_014122704, XM_014122705, XM_003640011, XM_005625014, XM_005635367, XM_005625010, XM_846077, XM_005641001, XM_532891, XM_014111256, XM_005625221, XM_005635399, XM_005640999, XM_014116110, XM_014117393, XM_005627725, XM_014122639, XM_005630200, XM_005624829, XM_014113459, XM_014107580, XM_005633626, XM_005625008,
XM_005641000, XM_014117394, XM_014120490, XM_005634105, XM_014120488, XM_014122640, XM_005635395, XM_014120343, XM_005633627, XM_014111335, XM_005625012, XM_855613, XM_539752, XM_014117724, XM_014106473, XM_005625011, XM_005634106, XM_848216, XM_005625959, XM_014113458, XM_005635396, XM_005627179, XM_005625009, XM_005635178, XM_005630179

microRNA: cfa-miR-488
